# gonad (part 1 of 2)

Organism: Homo sapiens
Source: Harmonizome dataset TISSUES Curated Tissue Protein Expression Evidence Scores
Set type: tissue
Association: protein-tissue associations by integrating evidence from manual literature curation
Measurement: association by literature curation

A reproductive gland (as an ovary or testis) that produces gametes. (BRENDA Tissue and Enzyme Source Ontology, BTO_0000534)

Genes (4174):
AACS AANAT AATF ABCA12 ABCA5 ABCA8 ABCB5 ABCC10 ABCC11 ABCC12 ABCF1 ABHD1 ABHD11 ABHD12 ABHD15 ABHD16A ABHD2 ABRAXAS1 ABT1 ACACA ACAD10 ACBD5 ACE ACE2 ACKR3
ACOT13 ACOT9 ACP4 ACR ACRV1 ACSBG1 ACSBG2 ACSL1 ACSL4 ACSL6 ACSS1 ACSS3 ACTL6A ACTL7A ACTL7B ACTL8 ACTL9 ACTR1A ACTR1B ACTR8 ACTRT1 ACTRT2 ACVR2A ACYP1 ADAD1
ADAD2 ADAM11 ADAM18 ADAM2 ADAM20 ADAM21 ADAM29 ADAM30 ADAM32 ADAM33 ADAM5 ADAM7 ADAMTS13 ADAMTSL5 ADARB1 ADAT1 ADCY10 ADCY5 ADCYAP1 ADCYAP1R1 ADD1 ADGB ADGRA2 ADGRF2P ADGRF4
ADH1B ADK ADNP2 ADO ADORA3 ADPGK ADPRM ADRA2A ADSS1 AEBP2 AFF2 AFF3 AFG2A AGAP1 AGBL2 AGBL3 AGBL5 AGFG1 AGPAT3 AGXT2 AHCTF1 AHCY AHCYL1 AHI1 AHNAK2
AIDA AIF1L AJUBA AK7 AK8 AK9 AKAP1 AKAP12 AKAP13 AKAP14 AKAP3 AKAP4 AKAP8 AKNAD1 AKR1B15 AKR1C1 AKR1C8 AKR1E2 AKT3 ALDH1A2 ALDH1B1 ALDH3A2 ALDH5A1 ALDH9A1 ALDOA
ALG1 ALG13 ALG2 ALKBH2 ALKBH6 ALKBH7 ALMS1 ALPK2 AMBRA1 AMHR2 AMOTL1 AMOTL2 AMPD2 AMPD3 ANAPC11 ANAPC4 ANAPC7 ANKAR ANKEF1 ANKIB1 ANKLE2 ANKMY1 ANKRD12 ANKRD13A ANKRD13B
ANKRD13C ANKRD20A1 ANKRD20A3P ANKRD26 ANKRD27 ANKRD28 ANKRD34A ANKRD37 ANKRD49 ANKRD6 ANKRD7 ANLN ANO1 ANO10 ANO6 ANP32B ANXA11 AOPEP AP1M2 AP2A2 AP2B1 AP3M2 AP4E1 AP5M1 AP5S1
APLF APLP2 APMAP APOA1 APOBEC3G APOBEC4 APOL3 APOLD1 APPBP2 APPL2 AQP11 AQP5 AQP8 AREL1 ARFGAP1 ARFGAP2 ARFGAP3 ARFGEF1 ARFIP2 ARG2 ARGLU1 ARHGAP11A ARHGAP11B ARHGAP12 ARHGAP17
ARHGAP19 ARHGAP20 ARHGAP22 ARHGAP30 ARHGAP33 ARHGAP36 ARHGAP42 ARHGAP44 ARHGAP45 ARHGAP5 ARHGAP8 ARHGEF10 ARHGEF10L ARHGEF26 ARHGEF3 ARHGEF39 ARHGEF40 ARHGEF6 ARHGEF7 ARID2 ARID3B ARID4B ARIH2OS ARL1 ARL13A
ARL14EP ARL15 ARL4C ARL6 ARL8B ARMC12 ARMC3 ARMCX3 ARMCX4 ARMH4 ARNT ARPC4 ARPP21 ARRB2 ARRDC4 ARSA ARSB ARSD ARSK ART3 ART5 ARV1 ASAH1 ASAP3 ASB14
ASB17 ASB3 ASB5 ASB7 ASB9 ASCC2 ASCC3 ASF1B ASIC3 ASMTL ASNS ASPG ASPSCR1 ASRGL1 ASXL1 ASXL2 ASXL3 ASZ1 ATAD2 ATAD3A ATE1 ATF7IP ATF7IP2 ATG10 ATG16L1
ATG4A ATG4B ATG4C ATG7 ATG9A ATG9B ATIC ATL2 ATL3 ATMIN ATOSB ATP10A ATP11B ATP11C ATP1A4 ATP5F1A ATP5IF1 ATP5PO ATP6AP1 ATP6AP2 ATP6V0A1 ATP6V1E2 ATP8A2 ATP8B2 ATP8B3
ATP9B ATPAF1 ATPSCKMT ATRIP ATXN2L ATXN7 ATXN7L3 AUH AURKC B3GALNT2 B3GLCT B3GNT1 B4GALNT2 B4GALNT3 B4GALT1 BABAM2 BAG2 BAG3 BAG6 BAGE2 BAGE3 BAHD1 BANF2 BAP1 BARHL1
BAZ1A BAZ1B BAZ2A BAZ2B BBC3 BBOF1 BBS4 BBS5 BBX BCAR1 BCAR3 BCKDHB BCL2 BCL2L11 BCL2L13 BCLAF1 BCLAF3 BDP1 BEAN1 BIRC2 BIRC8 BLOC1S3 BLTP1 BLTP2 BLZF1
BMP1 BMP2K BMP8B BMPR1A BOD1 BOD1L1 BOLL BPIFA3 BPIFB1 BPIFB2 BPNT2 BRAF BRAP BRAT1 BRCA1 BRCC3 BRD2 BRD4 BRD8 BRD9 BRDT BRF1 BRME1 BRMS1 BRS3
BRSK1 BTBD1 BTBD2 BTBD6 BTBD7 BTBD9 BTG4 BTRC BUB1 BUB3 C10orf90 C16orf46 C16orf78 C18orf32 C18orf54 C19orf12 C19orf18 C1orf159 C1orf198 C1orf56 C1orf87 C1QTNF6 C1QTNF7 C1QTNF9 C1QTNF9B
C20orf141 C2CD2 C2CD3 C2orf66 C2orf69 C3orf18 C3orf38 C9orf57 C9orf72 C9orf78 CA14 CAB39 CABIN1 CABLES1 CABS1 CABYR CACFD1 CACHD1 CACNA1H CACUL1 CACYBP CADPS2 CALCOCO1 CALCOCO2 CALHM6
CALR3 CAMK2B CAMKV CAMP CAMSAP1 CAMSAP3 CAND1 CAND2 CAPG CAPN11 CAPN14 CAPS2 CAPSL CAPZA3 CARD17P CARF CARMIL1 CARS1 CASC3 CASKIN2 CASP4 CAST CATSPER1 CATSPER2 CATSPERD
CATSPERE CATSPERG CBLB CBLL1 CBLL2 CBY2 CC2D1B CCAR1 CCAR2 CCDC110 CCDC126 CCDC136 CCDC14 CCDC180 CCDC181 CCDC25 CCDC39 CCDC40 CCDC59 CCDC6 CCDC62 CCDC66 CCDC70 CCDC86 CCDC87
CCDC88A CCDC90B CCDC91 CCDC92 CCDC9B CCIN CCNA1 CCNB2 CCNB3 CCNI CCNL1 CCNL2 CCNP CCNY CCNYL1 CCP110 CCRL2 CCSER2 CCT2 CCT5 CCT6B CCZ1 CCZ1B CD2BP2 CD300LG
CD302 CD46 CDADC1 CDC14B CDC14C CDC20 CDC25B CDC25C CDC42BPA CDC42EP3 CDC42EP4 CDC50A CDC50CP CDC7 CDCA2 CDCA3 CDH12 CDH13 CDH2 CDH24 CDH3 CDHR1 CDIP1 CDIPT CDK10
CDK12 CDK14 CDK15 CDK16 CDK17 CDK19 CDK2AP1 CDK5 CDK5RAP1 CDK5RAP2 CDK8 CDKAL1 CDKL3 CDKN2AIP CDNF CDR2 CDY1 CDY1B CDY2A CDYL CEACAM19 CEACAM21 CEBPZ CELF1 CELF2-AS1
CEMIP2 CEND1 CENPI CENPQ CENPU CEP104 CEP112 CEP120 CEP128 CEP135 CEP152 CEP164 CEP170 CEP170P1 CEP19 CEP192 CEP290 CEP41 CEP43 CEP44 CEP57 CEP63 CEP70 CEP72 CEP76
CEP85 CEP85L CEP95 CEP97 CERS3 CES2 CETN1 CETN3 CFAP251 CFAP263 CFAP410 CFAP45 CFAP52 CFAP58 CFAP65 CFAP68 CFAP70 CFAP91 CFD CFH CFL1 CGAS CGGBP1 CGREF1 CHAMP1
CHCHD4 CHD5 CHDH CHEK1 CHFR CHIC1 CHID1 CHKA CHMP4B CHMP7 CHPF CHPT1 CHRM3 CHST14 CHST4 CHST9 CHTF8 CHURC1 CIAPIN1 CIART CIB4 CILP CIMAP1A CIMAP3 CIMIP2A
CIP2A CIPC CIRSR CIZ1 CKAP2 CKAP2L CLASP1 CLASP2 CLCN2 CLCN3 CLDN12 CLDN14 CLDN2 CLDND1 CLDND2 CLEC10A CLEC12A CLEC1B CLEC2D CLEC4M CLGN CLIC1 CLMN CLPB CLPX
CLTC CLTCL1 CLU CLUH CMPK2 CMTM1 CMTM2 CMTR1 CMTR2 CNDP2 CNEP1R1 CNKSR2 CNN1 CNNM1 CNNM2 CNNM3 CNNM4 CNOT1 CNOT10 CNOT12 CNOT2 CNOT3 CNOT4 CNOT6L CNOT7
CNOT8 CNST CNTN3 CNTN4 CNTNAP3B CNTROB COA6 COA7 COASY COBL COG2 COG4 COG5 COL13A1 COL23A1 COL6A5 COLGALT1 COMMD4 COP1 COPB1 COPB2 COPE COPG1 COPS4 COPS7B
COQ9 COTL1 COX18 COX6A1 COX6B2 COXFA4L3 CPA5 CPD CPE CPEB1 CPEB3 CPLANE1 CPS1 CPSF2 CPSF7 CPXCR1 CPXM1 CPXM2 CPZ CRAMP1 CRCP CREB1 CREBRF CREM CRISP2
CRISPLD1 CRISPLD2 CRY1 CRY2 CRYBG3 CRYGB CRYGD CRYZ CRYZL1 CSE1L CSMD2 CSMD3 CSNK1A1L CSNK1G2 CSNK1G3 CSPP1 CSRP3 CST8 CST9L CSTF1 CSTF2T CSTL1 CT83 CTAGE1 CTAGE4
CTAGE8 CTCFL CTDSPL2 CTNNA2 CTNNBL1 CTNND1 CTNS CTPS1 CTPS2 CTSF CTSS CTTN CTTNBP2NL CTU1 CUL3 CUL4B CUL5 CUL7 CUL9 CWC15 CWC22 CXCL16 CXCR3 CXorf66 CXXC1
CYB561 CYB5B CYB5R1 CYB5R2 CYB5R3 CYB5R4 CYLC1 CYLC2 CYP11A1 CYP27C1 CYP39A1 CYS1 CYTH1 CYTH2 CYTIP DAGLB DALRD3 DAOA DAP3 DARS2 DAW1 DAZ1 DAZ2 DAZ3 DAZ4
DAZAP1 DAZAP2 DAZL DBF4 DBN1 DCAF1 DCAF11 DCAF12 DCAF13 DCAF15 DCAF16 DCAF17 DCAF4 DCAF6 DCDC1 DCLRE1B DCP1B DCST1 DCST2 DCTD DCTN4 DCXR DDAH1 DDHD1 DDHD2
DDI1 DDIAS DDX10 DDX11 DDX11L8 DDX19B DDX20 DDX24 DDX25 DDX27 DDX28 DDX31 DDX3Y DDX4 DDX43 DDX52 DDX53 DDX55 DDX60L DECR2 DEDD DEDD2 DEFB106A DEFB106B DEFB107A
DEFB107B DEFB108B DEFB118 DEFB119 DEFB124 DEFB125 DEFB126 DEFB127 DEFB128 DEFB129 DEFB132 DEK DENND1B DENND2B DENND2C DENND5B DENND6A DENND6B DEPDC1 DEPDC5 DEPDC7 DERL3 DEUP1 DGAT2 DGCR8
DGKD DGKH DGLUCY DHCR24 DHCR7 DHDDS DHODH DHRS1 DHRSX DHX29 DHX30 DHX32 DHX33 DHX36 DHX40 DHX57 DIAPH3 DIDO1 DIO2 DIPK1C DIPK2A DIS3 DIS3L2 DISP1 DKK2
DKKL1 DLEC1 DLGAP1 DLGAP2 DMAC1 DMAC2 DMC1 DMD DMRT1 DMRT2 DMRT3 DMRTA1 DMRTA2 DMRTB1 DMRTC1 DMRTC1B DMRTC2 DMTF1 DNAAF1 DNAAF11 DNAAF19 DNAAF3 DNAH1 DNAH10 DNAH11
DNAH12 DNAH17 DNAH2 DNAH3 DNAH5 DNAH7 DNAH8 DNAI1 DNAI2 DNAI4 DNAJA1 DNAJA4 DNAJB1 DNAJB12 DNAJB13 DNAJB14 DNAJB6 DNAJB8 DNAJC10 DNAJC11 DNAJC15 DNAJC16 DNAJC27 DNAJC30 DNAJC5B
DNAJC5G DNAL4 DNHD1 DNLZ DNMT3A DNMT3B DNTT DNTTIP2 DOCK10 DOCK11 DOCK8 DONSON DPEP2 DPEP3 DPH3 DPP8 DPPA3 DPPA4 DPT DPY19L1 DPY19L2 DPY19L2P2 DPYSL2 DR1 DRAM2
DRC1 DRC11 DRC4 DRC7 DRC8 DRC9 DRG1 DSE DSG1 DSG4 DSN1 DSTN DTL DTNA DTX3 DUSP10 DUSP15 DUSP19 DUSP28 DUSP4 DUSP7 DYM DYNC1I2 DYNC1LI2 DYNC2H1
DYNC2LI1 DYNLRB1 DYNLRB2 DYNLT1 DYRK1B DYRK3 DYRK4 DZANK1 DZIP1 DZIP1L DZIP3 E2F7 E2F8 EARS2 EBF1 ECD ECM1 ECM2 ECT2 EDC4 EDEM1 EDEM3 EDNRA EDRF1 EEF1E1
EEF1G EFCAB10 EFCAB12 EFCAB13 EFCAB3 EFCAB5 EFCAB6 EFHB EFHC2 EFHD2 EFNB3 EFR3A EGF EGFL6 EGFLAM EGLN2 EGR2 EGR3 EHMT1 EIF2AK3 EIF2AK4 EIF2B3 EIF2B4 EIF2S3 EIF3A
EIF3L EIF4B EIF4E EIF4ENIF1 EIF4G3 EIF5 EIF5A EIF5B ELAC2 ELAVL2 ELL2 ELMO1 ELMO2 ELMOD2 ELOA2 ELOVL2 ELOVL5 ELP2 ELP4 EMC1 EMC10 EMD EMG1 EMILIN3 EML3
EML5 EML6 EMSY ENAH ENGASE ENKUR ENOX1 ENPP2 ENPP6 ENSA EP400 EPB41L5 EPC1 EPC2 EPHA10 EPHA6 EPHX1 EPHX4 EPM2A EPPIN EPRS1 EPS8 EQTN ERAP1 ERBIN
ERCC2 ERCC6L ERCC6L2 ERFE ERG ERGIC1 ERI1 ERI2 ERLIN2 ERMARD ERMP1 ERN1 ERO1B ERP29 ERRFI1 ERVW-1 ESCO2 ESPN ESR2 ESRRB ESYT3 ETF1 ETFBKMT ETNK2 ETV1
ETV2 ETV5 ETV6 EXD1 EXD2 EXO1 EXOC1 EXOC3L2 EXOC4 EXOC7 EXTL3 EYA4 EZH2 FADS1 FAF1 FAHD2B FAIM FAM107B FAM111A FAM111B FAM131A FAM133B FAM13B FAM163A FAM170A
FAM174B FAM184A FAM186B FAM187B FAM194C FAM209A FAM209B FAM20A FAM220A FAM241B FAM53A FAM76B FAM81B FAM8A1 FAM9B FAM9C FAN1 FANCB FANCD2 FANCE FANCI FANCL FANCM FANK1 FAR2
FARP2 FARSA FARSB FASTK FASTKD2 FAT2 FATE1 FBF1 FBH1 FBLIM1 FBXL19 FBXL22 FBXL5 FBXL7 FBXO11 FBXO15 FBXO21 FBXO24 FBXO31 FBXO33 FBXO38 FBXO4 FBXO7 FBXO9 FBXW5
FCGR2A FDXR FECH FEM1C FER FER1L5 FERMT1 FEZ2 FEZF1 FGD4 FGD5 FGF22 FGFBP3 FGFR1 FHL1 FHL5 FHOD3 FIGNL1 FIMP1 FIP1L1 FITM2 FIZ1 FKBP10 FKBP5 FKBP6
FLACC1 FLRT3 FLT3 FLYWCH1 FMNL3 FMO5 FMR1NB FNBP4 FNDC1 FNDC3A FNDC3B FNDC7 FNDC8 FOCAD FOXA1 FOXD4 FOXD4L1 FOXJ1 FOXM1 FOXP1 FRAT1 FREM1 FRK FRMD1 FRMD4B
FRMD8 FRMPD1 FRMPD2 FRRS1 FRYL FSAF1 FSCB FSCN1 FSCN3 FSD1 FSHR FTHL17 FTL FUT4 FXR1 FXYD1 FYTTD1 G2E3 GAA GAB1 GABARAPL2 GABPB1 GABRB3 GAD1 GADL1
GAL3ST4 GALC GALE GALNT14 GALNT7 GALNTL5 GAPDHS GAPVD1 GAREM1 GARIN2 GARIN3 GARIN4 GARNL3 GART GAS1 GASK1A GASK1B GBE1 GBP4 GCC2 GCLC GCNA GCNT7 GDAP1 GDF6
GDF7 GDPD5 GEM GEMIN4 GEMIN5 GET4 GFI1 GGA1 GGA3 GGN GGPS1 GIGYF2 GIMAP7 GIN1 GINM1 GIPC2 GJA9 GK2 GK3 GKAP1 GLB1 GLCCI1 GLE1 GLG1 GLI4
GLIPR1L1 GLIPR1L2 GLIS3 GLMP GLRX2 GLRX5 GLT1D1 GLT8D1 GLUD2 GLUL GLYR1 GMCL1 GMEB2 GML GMPS GNA11 GNA12 GNA13 GNAI2 GNAL GNG11 GNG5 GNPDA1 GNPTG GNRHR
GNRHR2 GNS GOLGA1 GOLGA2P5 GOLGA5 GOLGA6A GOLGA6B GOLGA8EP GOLGA8F GOLGA8G GOLM1 GOLPH3 GORAB GORASP2 GOSR1 GOT1 GOT1L1 GPAA1 GPAT2 GPAT3 GPATCH11 GPATCH8 GPBP1 GPBP1L1 GPC5
GPCPD1 GPD2 GPHN GPHRA GPHRB GPI GPN1 GPR135 GPR137 GPR161 GPR18 GPR87 GPRC5B GPRC5D GPRIN1 GPS1 GPS2 GPX4 GRAMD1C GRB10 GRB14 GREB1L GRHL3 GRHPR GRID1
GRK2 GRK4 GRM1 GRPEL1 GRSF1 GSC GSG1 GSN GSPT2 GSTCD GSTM1 GSTM2 GSTM3 GSTM4 GSTO2 GTF2A1L GTF2H2C GTF2H3 GTF2IRD2 GTF3C4 GTPBP2 GTPBP4 GTSF1 GUCA1A GUF1
GUK1 GXYLT1 GZF1 H1-7 H1-9P H2AC1 H2AC11 H2BC1 H2BW1 H3-3A H3-3B H3-4 H3-5 H6PD HACD2 HACE1 HACL1 HADHA HARBI1 HARS1 HASPIN HAT1 HAUS1 HAUS2 HAUS6
HAUS7 HBP1 HCCS HCFC2 HDAC11 HDAC2 HDAC5 HDGFL3 HDHD2 HDHD5 HEATR5B HEATR9 HECTD1 HELLS HENMT1 HERC2 HERPUD1 HERPUD2 HESX1 HEY2 HHAT HHIP HHLA1 HIBADH HIBCH
HIC2 HID1 HIKESHI HINFP HIPK1 HIPK2 HIPK4 HK2 HLF HLTF HM13 HMCN2 HMGB1 HMGCL HMX2 HNRNPAB HOMEZ HOOK1 HORMAD1 HORMAD2 HOXB4 HP1BP3 HPD HPS4 HRG
HS2ST1 HS6ST2 HSD11B1 HSD17B11 HSD17B3 HSD3B7 HSDL2 HSF2BP HSF5 HSFX1 HSFX2 HSFY1 HSFY2 HSP90AA1 HSP90AB1 HSPA13 HSPA14 HSPA1L HSPA4L HSPA9 HSPB7 HSPB9 HSPH1 HTR2A HTR7
HVCN1 HYCC1 HYCC2 HYDIN HYLS1 HYPK ICE2 IDE IDH2 IFFO1 IFT122 IFT172 IFT43 IFT54 IFT56 IFT57 IFT70A IFT74 IFT80 IFT88 IGFBP7 IGFBPL1 IGFN1 IGLL1 IGSF1
IGSF10 IGSF11 IHH IKBIP IKBKB IKZF2 IKZF5 IL12RB1 IL13RA2 IL15 IL16 IL17RD IL17RE IL1RAPL1 IL20 IL25 IL37 IL4I1 IL4R IL7R ILKAP IMP3 IMP4 IMPACT INCA1
INCENP ING1 INHA INHBA INO80 INO80D INPP4A INPP4B INPP5F INSL3 INSL6 INTS1 INTS10 INTS13 INTS2 INTS3 INTS6 INTS7 INTS8 IPO11 IPO13 IPO5 IPO7 IPO8 IPPK
IQCE IQCN IQGAP2 IQUB IRAG2 IRF2BP1 IRGC ISG15 ISG20L2 ISL1 ISY1 ISYNA1 ITGA3 ITGAV ITGB3BP ITM2C ITPRID2 ITPRIP ITPRIPL1 IVD IVNS1ABP IWS1 IZUMO1 IZUMO2 IZUMO4
JAG1 JAKMIP1 JAKMIP3 JARID2 JAZF1 JHY JKAMP JPT1 JPT2 JRKL JUN KALRN KANK1 KANSL1 KANSL1L KANSL3 KASH5 KAT2A KAT5 KATNAL2 KATNBL1 KAZN KCMF1 KCND1 KCNE1
KCNIP1 KCNJ13 KCNK6 KCNMA1 KCNMB2 KCNT1 KCTD12 KCTD17 KCTD18 KCTD19 KCTD3 KCTD7 KCTD9 KDELR2 KDM1A KDM2A KDM2B KDM3A KDM4B KDM4C KDM4D KDM5A KDM5B KEL KHDC3L
KHDRBS3 KIAA0319L KIAA0586 KIAA1549 KIAA1586 KIAA2013 KIDINS220 KIF18A KIF18B KIF1C KIF20B KIF21A KIF22 KIF24 KIF26A KIF27 KIF2A KIF2B KIF2C KIF3A KIF3B KIF4A KIF6 KIF9 KIFAP3
KIFC1 KIFC3 KIN KIZ KLC2 KLF17 KLF7 KLHDC10 KLHDC3 KLHL10 KLHL12 KLHL13 KLHL15 KLHL20 KLHL25 KLHL7 KLK11 KLK6 KLRK1 KMT2B KMT5A KMT5B KNL1 KNSTRN KNTC1
KPNA1 KPNA2 KPNA3 KPNA4 KPNA5 KPNB1 KRAS KREMEN2 KRI1 KRR1 KRT10-AS1 KRT23 KRT33A KRT72 KRT8 KRTAP21-3 KRTAP6-2 KRTCAP2 KRTDAP KSR2 KTN1 L3HYPDH L3MBTL4 LAMB4 LAMP1
LAMP3 LAMP5 LANCL1 LANCL2 LARP1B LARP7 LARS2 LAS1L LATS2 LBX1 LCA5 LCMT1 LDHAL6B LDHC LDLRAD3 LDLRAD4 LEF1 LEFTY1 LEFTY2 LEMD1 LEMD3 LEPROT LETM1 LETM2 LGI4
LGTN LHX8 LHX9 LIAS LIG3 LIMS1 LIMS3 LIN28A LIN28B LIN7A LIN7B LIN9 LINC00477 LINC02903 LIPE LIPJ LLGL2 LMAN2L LMBR1L LMBRD2 LMF1 LMLN LMNTD1 LONP2 LOXHD1
LOXL4 LPAR1 LPAR3 LPAR6 LPCAT1 LPCAT3 LPCAT4 LPGAT1 LPIN1 LRAT LRCH3 LRGUK LRIT1 LRP10 LRP5L LRPPRC LRRC19 LRRC3 LRRC37A LRRC37A3 LRRC37B LRRC3B LRRC41 LRRC52 LRRC55
LRRC8B LRRCC1 LRRFIP2 LRRK2 LRRN1 LRSAM1 LRTM2 LRTOMT LRWD1 LSG1 LSM14A LSM14B LSMEM1 LSR LTN1 LUZP1 LUZP4 LVRN LY86 LYAR LYPD4 LYPD6 LYPLA1 LYPLA2 LYRM2
LYSMD3 LYZL1 LYZL2 LYZL4 LYZL6 LZTFL1 M1AP MACROD2 MAD1L1 MAD2L1 MAD2L1P1 MADD MAEL MAGEA1 MAGEA11 MAGEB18 MAGED1 MAGED2 MAGEE1 MAGEH1 MAK MAK16 MALT1 MAMDC2 MAMDC4
MAMLD1 MAMSTR MAN1A1 MAN1B1 MAN2A2 MAN2C1 MANSC1 MAP10 MAP1LC3B MAP1S MAP2K4 MAP2K7 MAP3K12 MAP3K13 MAP3K15 MAP3K2 MAP4K3 MAP4K4 MAP4K5 MAP7D1 MAP7D2 MAP7D3 MAPK15 MAPKAPK2 MARCHF10
MARCHF7 MARCHF8 MARF1 MARVELD3 MASP1 MAST2 MAT2A MATK MATN2 MATR3 MAU2 MB21D2 MBD2 MBD4 MBD6 MBNL1 MBNL3 MBOAT2 MBTPS1 MCAT MCCC2 MCF2 MCM10 MCM3 MCM4
MCM8 MCM9 MCMDC2 MCPH1 MCU MDC1 MDH1B MDM4 MDN1 ME1 MEA1 MED1 MED20 MED22 MED23 MED24 MED25 MED29 MED4 MED6 MED8 MEF2D MEGF11 MEIS2 MEIS3
MELK MEMO1 MEP1B MEST METTL13 METTL15 METTL23 METTL2A METTL2B METTL4 METTL5 MEX3B MFAP3 MFAP3L MFN1 MFN2 MFSD2A MFSD6L MFSD8 MGA MGAT4C MGME1 MIA2 MIB2 MICAL1
MICAL2 MICAL3 MICU2 MIEF1 MIEF2 MIER1 MIER3 MIMS2 MINDY1 MINDY3 MIOS MIP MIR1244-1 MIS18A MIS18BP1 MITD1 MKLN1 MKRN1 MLF1 MLF2 MLLT3 MLLT6 MLST8 MMP2 MMP28
MMS19 MMS22L MMUT MNS1 MOB2 MOB3B MOGS MORC1 MORC2 MORC4 MORF4 MOSPD2 MOV10 MOV10L1 MPI MPLKIP MPP4 MPP7 MPPE1 MR1 MRAS MRGPRX3 MRM1 MRM3 MROH7
MRPL33 MRPL36 MRPL51 MRPS30 MRPS31 MRPS35 MRPS5 MRTFA MRTFB MRTO4 MS4A14 MS4A6E MSH2 MSH4 MSMO1 MSR1 MSRB3 MSTO1 MTA3 MTCH1 MTCL1 MTDH MTFR1 MTFR2 MTG1
MTG2 MTHFD1L MTHFD2L MTM1 MTMR14 MTMR2 MTMR6 MTMR9 MTNAP1 MTPAP MTR MTRFR MTSS1 MTUS1 MTX1 MTX2 MUC19 MUC4 MUCL3 MUL1 MXD3 MYADM MYB MYBBP1A MYC
MYEF2 MYL12A MYL5 MYLK MYNN MYO18A MYO18B MYO1C MYO1D MYO7A MYO7B MYO9A MYOCD MYOM3 MYOZ3 MYRIP MYT1L N4BP2 NAA60 NACA NACA3P NAE1 NAGLU NAIP NANOG
NANOGNB NANOGP1 NANOS1 NANOS2 NAPA NAPB NASP NAT10 NAXD NBEA NBN NBPF11 NBPF12 NBPF3 NBPF4 NBPF5P NBR1 NCAM1 NCAM2 NCAPG NCAPG2 NCBP1 NCEH1 NCOA1 NCOA2
